Organism: Homo sapiens
Source: DisGeNET, all sources
Class: Finding

Score 0.1 to 0.3 (118):
ACADVL, ADAR, AHCY, ATP6V1A, ATP6V1B2, ATP6V1E1, ATRX, KIF1A, CLCN4, COL5A1, COL6A1, SLC25A10, SARDH, DNMT3A, ATN1, FGFR3, GAMT, GNAO1, GNB1, HNRNPK, ITGA7, KCNA1, KCNH1, LRP5, MECP2,
MIPEP, MT-ATP6, MT-ND1, MT-ND2, MT-ND3, MT-ND4, MT-ND5, MT-ND6, MT-TK, MT-TL1, MT-TV, MT-TW, NDUFB8, NDUFS2, NEK1, NEUROD2, PEX13, PHKA2, PHKG2, RAC1, SCN2A, SMS, SON, CDKL5, STXBP1,
SUOX, SURF1, TBCD, NKX2-1, TRPS1, SLC35A2, USP9X, CASK, DCHS1, SYNGAP1, ST3GAL5, SLC7A7, PIGQ, LARGE1, ADGRG1, NRXN1, PIGL, MED12, SCO2, COG5, POMT1, MAN1B1, PNKP, POGZ, PMPCA,
ADNP, ATP6V0A2, NUP62, NDUFAF3, CNTNAP2, COQ2, PGAP2, GMPPB, POMT2, PIGP, UGT1A1, CWF19L1, PIGV, PACS1, ERMARD, ALG1, KIF15, PDSS2, GATAD2B, TBC1D24, TRAPPC11, FKRP, EFL1, FAT4, SRD5A3,
SLC25A22, ALG13, SLC19A3, ASXL3, TRIM8, ITCH, COG8, PIGO, PIGY, TMEM67, PGAP3, SIK1, NAGS, ARX, PIGW, UNC80, TUBB2B, ALG11

Disease: Infantile muscular hypotonia
UMLS: C1860834
